# abnormal styloglossus muscle morphology

Organism: Mus musculus
Source: Mouse Genome Informatics, Mammalian Phenotype annotations of single-gene genotypes

any structural anomaly of the paired extrinsic tongue muscle that arises from the anterior surface of the styloid process of the mastoid bone and the proximal quarter of the stylohyoid ligament; it passes inferiorly and anteriorly to insert into the side and inferior aspects of the tongue; the muscle fibers of styloglossus merge with those of the hyoglossus; its action aids to retract the tongue and draw up the sides of the tongue to create a trough for swallowing

Genes whose perturbation gives this phenotype (1):
- Hoxa2 (homeobox A2): Hoxa2<tm1Mrc>/Hoxa2<tm1Mrc> PMID:10529419

Identifier: MP:0030211
Synonyms: abnormal styloglossus morphology
Parent terms: is a abnormal extrinsic tongue muscle morphology
